Disease: immunodeficiency 86
Species: Homo sapiens
Database: GenCC gene-disease validity submissions
Identifier: MONDO:0030448

Genes (1):
- SPPL2A (signal peptide peptidase like 2A): limited (autosomal recessive, Labcorp Genetics (formerly Invitae)) PMID:30127434; moderate (autosomal recessive, PanelApp Australia) PMID:30127434
